BL4935 (TRIM47)
Homo sapiens, Harmonizome dataset NURSA Protein Complexes

Set type: protein complex
Association: protein-protein complex associations by identification of protein in complex recovered using IP-MS
Measurement: protein complex by immuno-precipitation followed by mass spectrometry

Genes (132):
GATAD2B, RIF1, IQGAP1, HNRNPU, ZNF746, TUBA3E, GAPDH, HSPD1, CBX8, RUVBL2, OGDH, CKAP5, WIZ, GCN1, TUBB2A, THOC5, DNAH2, RBM15, TUBB7P, RFC4, HSPA6, DDX39A, RUVBL1, HNRNPA2B1, TUBA1C,
DHX33, EML5, TBL3, MDC1, DDX3Y, PCBP1, PCBP2, NAT10, DDX17, HSPA1B, FNBP4, DDX46, SFPQ, INTS1, SMC4, FLNA, HLTF, HSPA1L, EIF4A2, HDLBP, ARHGEF2, LMNA, SLTM, HNRNPA1, HNRNPR,
GTF2I, DCD, HCFC1, KGD4, HSPA2, TUBB, HSP90AA1, PDHA1, PBRM1, ANLN, NUMA1, TUBB6, FASN, WIPI2, CCAR2, PDHX, PRPF8, WDR36, CFAP210, DLD, MKI67, RAD50, TOP2A, TRIM47, DCLRE1A,
POLR1A, NADSYN1, TRIP13, MATR3, RPRD2, MAD1L1, EEF1A1, CLTC, TPX2, MYO15B, HDAC1, PARP1, HEATR1, SPTAN1, DDB1, CCT8, SNRNP200, PDHB, NONO, TPR, IGFBP3, HSPA8, FMNL1, DSP, H4C1,
PRC1, RCBTB1, NUP153, MSH6, SMC1A, RAVER1, DIDO1, C4B, ACTG1, POLR1E, PRKDC, DBT, ARHGEF12, EEF1A2, MAGED2, OGDHL, EIF4A3, GPR173, DLST, HSPA5, UBA52, TUBB4B, TOP2B, HAPLN3, DNAH1,
DLAT, FMNL3, RFC2, HSP90AB1, SMARCC2, RFC3, TCOF1
